Liver Metastasis
Homo sapiens, Rat Genome Database disease ontology annotations

This disease involves transfer of a neoplasm from its primary site to the liver.

Identifier: DOID:9006618
Synonyms: liver metastases; metastatic liver disease; secondary liver cancer
Parent terms: is a liver cancer; is a Neoplasm Metastasis
Evidence codes: IAGP association of genotype and phenotype; IDA direct assay; IEP expression pattern; IMP mutant phenotype; ISO sequence orthology

Genes annotated directly (51):
- CCL5 (C-C motif chemokine ligand 5): treatment, ISO PMID:15692764
- FGFR1 (fibroblast growth factor receptor 1): IEP PMID:19082464
- RICTOR (RPTOR independent companion of MTOR complex 2): ISO PMID:30404068 | disease progression, IEP PMID:30404068
- GPC3 (glypican 3): IEP PMID:28801286
- PTPRB (protein tyrosine phosphatase receptor type B): treatment, ISO PMID:31348125
- HMBS (hydroxymethylbilane synthase): ISO PMID:1386052
- TGFBR2 (transforming growth factor beta receptor 2): ISO PMID:29154080
- CCNG1 (cyclin G1): treatment, IMP PMID:10910035
- ACE (angiotensin I converting enzyme): ISO PMID:20380732
- DOCK6 (dedicator of cytokinesis 6): ameliorates, IMP PMID:29587866
- SMAD4 (SMAD family member 4): IEP PMID:17390050 | treatment, IAGP PMID:29551247
- FOSL2 (FOS like 2, AP-1 transcription factor subunit): IMP PMID:30114390
- SYT13 (synaptotagmin 13): ISO PMID:29154080
- SOX30 (SRY-box transcription factor 30): ameliorates, ISO PMID:29739711
- MIR494 (microRNA 494): exacerbates, IMP PMID:24859161
- CXCL10 (C-X-C motif chemokine ligand 10): treatment, ISO PMID:30381616
- CXCL8 (C-X-C motif chemokine ligand 8): IMP PMID:29679563
- BRAF (B-Raf proto-oncogene, serine/threonine kinase): IAGP PMID:28787433 | severity, IAGP PMID:22331825; IAGP PMID:23010994; IAGP PMID:26775732; 1 more
- MIR148B (microRNA 148b): exacerbates, IMP PMID:29587866
- IQSEC1 (IQ motif and Sec7 domain ArfGEF 1): IMP PMID:22662237
- MIR141 (microRNA 141): IEP PMID:28617555
- SLC7A5 (solute carrier family 7 member 5): severity, ISO PMID:11718450; ISO PMID:11745822
- MIR597 (microRNA 597): IMP PMID:31245295
- MIR200C (microRNA 200c): IEP PMID:28617555
- RNF43 (ring finger protein 43): IEP PMID:28789449
- CCND2 (cyclin D2): IEP PMID:19508551
- DDR1 (discoidin domain receptor tyrosine kinase 1): ISO PMID:30666650; ISO PMID:33110221 | treatment, IMP PMID:29438985
- MAP2K7 (mitogen-activated protein kinase kinase 7): IEP PMID:24533778
- CHD4 (chromodomain helicase DNA binding protein 4): ameliorates, IMP PMID:28486105
- ERRFI1 (ERBB receptor feedback inhibitor 1): ISO PMID:29154080
- CXCR4 (C-X-C motif chemokine receptor 4): ameliorates, IEP PMID:30789971; IMP PMID:29436696
- CXCL12 (C-X-C motif chemokine ligand 12): ameliorates, IEP PMID:30789971
- SLIT2 (slit guidance ligand 2): ISO PMID:29154080
- FBXW7 (F-box and WD repeat domain containing 7): disease progression, IEP PMID:28846828
- DAXX (death domain associated protein): IAGP PMID:30339629 | exacerbates, IAGP PMID:30342802; IEP PMID:31942198
- CCL2 (C-C motif chemokine ligand 2): disease progression, IEP PMID:27058904
- VEGFA (vascular endothelial growth factor A): IEP PMID:22156924
- MIR200B (microRNA 200b): IEP PMID:28617555
- PMP22 (peripheral myelin protein 22): ISO PMID:29154080
- NRAS (NRAS proto-oncogene, GTPase): IAGP PMID:26799184 | susceptibility, IAGP PMID:28011498; IAGP PMID:28787433
- MPL (MPL proto-oncogene, thrombopoietin receptor): ISO PMID:30770989 | exacerbates, IEP PMID:30770989 | severity, IEP PMID:23747337
- DDR2 (discoidin domain receptor tyrosine kinase 2): ameliorates, IMP PMID:21701781; ISO PMID:22071959
- IL2 (interleukin 2): IDA PMID:9354462 | treatment, IDA PMID:11591892
- SLC3A2 (solute carrier family 3 member 2): severity, ISO PMID:11745822
- SERPINA10 (serpin family A member 10): ISO PMID:29154080
- SRC (SRC proto-oncogene, non-receptor tyrosine kinase): disease progression, IEP PMID:7678609
- MIR155 (microRNA 155): IEP PMID:26885061
- CD44 (CD44 molecule (IN blood group)): IEP PMID:17991717
- DMD (dystrophin): ISO PMID:29154080
- MIR223 (microRNA 223): disease progression, IEP PMID:28846828
- MUC3A (mucin 3A, cell surface associated): ISO PMID:29154080
